Organism: Homo sapiens
Source: Harmonizome dataset DGIdb Drug Targets 2026
Set type: drug
Association: protein-drug associations by data aggregation and curation
Measurement: association by data aggregation

Genes (8):
PRORP, ALOX5, MMP12, MMP2, CYP2C9, CYP2C19, CYP2D6, CYP3A4

Gene list: ZILEUTON
Link: https://dgidb.org/results?searchType=drug&searchTerms=ZILEUTON
